Organism: Homo sapiens
Source: Enrichr library Rummagene signatures
Set type: gene sets mined from supplementary tables of open-access papers
Resource: https://rummagene.com/

Labelled up (187):
ACER3 ACP6 ADCY4 AFAP1L2 AGR2 AGR3 ALDH1L1 ALOX5 ANG ANGPTL4 ANO1 ANXA2 ANXA2P2 APEH APOL1 APOL2 ARF4 ASAH1 ASPHD2 ATP1B1 ATP8B1 B3GALT5 BBOF1 BCAS1 BCL10
BNIP3L BST2 CA2 CATSPERB CAV2 CCDC68 CD55 CD63 CHCHD10 CIB1 CLCF1 CRAT CREB3L1 CRIP1 CTSE CYP2C18 CYSTM1 DDX60 DENND6B DGLUCY DHRS1 DHX58 DLG3 DNAAF3 DOCK5
DUSP4 EIF4E3 EPHA4 EPS8L1 ERN2 ETHE1 EZR F3 FA2H FAM114A1 FECH FHL2 FNDC4 FOXA1 FZD4 GALNT5 GDPD3 GNA14 GOLM2 GSN GSR HGD HID1 HMG20B HOXB2
HSD17B2 IL1RN INPP1 KCTD9 KDELR3 KRT19 KRT7 LDAF1 LGALS3BP LIMA1 LIPH LYPD6B MAP3K6 MFSD2A MLPH MMP28 MSRA MTUS1 MUC1 MUC5AC MYDGF MYRF NAT1 NAT2 NECTIN2
NUDT16 NXF3 P4HTM PARP9 PCCB PDE4D PHLDA3 PIERCE1 PLAUR PLK2 PPIC PRODH PSCA PSD3 PTGS2 PTPRH QSOX1 RAB26 RAB27B RAET1E RAET1G RAET1L RAP1GAP RAPGEF3 REEP3
REG4 RETSAT RHOC RND1 RPH3AL RSPH1 S100A6 SAMD9L SARAF SDC1 SDCBP2 SERPINB6 SGMS2 SGSM3 SH2D4A SIDT1 SLC16A14 SLC25A1 SLC25A37 SLC2A10 SLC35A1 SLC37A1 SLC41A2 SLC9A2 SLCO2A1
SPATA18 SPATA20 SPDEF SPINK4 SPTSSB SQOR SRD5A3 ST3GAL4 STN1 SYTL1 SYTL4 TFF1 TFF2 THAP4 TINF2 TLR3 TNFAIP8 TNFRSF10A TNFRSF10B TNFRSF10C TNFRSF10D TNFSF13 TRIB2 TSPAN1 TSPAN15
TSPAN17 UBE2L6 UBXN11 ULBP1 ULBP2 ULBP3 VILL VPS18 VSIG2 ZBTB42 ZBTB7C ZFYVE19

Gene list: PMC9975284-mmc4.xlsx-Terms With Genes S2 Top up-Symbol
Study: PMC9975284
